Organism: Homo sapiens
Source: CellMarker 2.0
Tissue: Peripheral blood
Condition: normal

Marker genes (2):
- IGHD (immunoglobulin heavy constant delta): experiment (PMID 32788748)
- CD27 (CD27 molecule): experiment (PMID 32788748)

Cell type: Intermediate transition memory B cell, Peripheral blood
Papers: Single-cell landscape of immunological responses in patients with COVID-19. Nature immunology 2020 (PMID 32788748)
